Disease: ALG11-CDG
Species: Homo sapiens
Database: Orphanet rare diseases and associated genes
Description: A form of congenital disorders of N-linked glycosylation characterized by facial dysmorphism (microcephaly, high forehead, low posterior hairline, strabismus), hypotonia, failure to thrive, intractable seizures, developmental delay, persistent vomiting and gastric bleeding. Additional features that may be observed include fat pads anomalies, inverted nipples, and body temperature oscillation. The disease is caused by mutations in the gene ALG11 (13q14.3).
Identifier: ORPHA:280071
Parent terms: is a Disorder of protein N-glycosylation; is a Congenital disorder of glycosylation with epilepsy as a major feature; is a Rare syndromic intellectual disability without multiple congenital anomalies/dysmorphic syndrome

Associated genes (1):
- ALG11 (ALG11 alpha-1,2-mannosyltransferase): disease-causing germline mutation(s), PMID:20080937
